# SUMO binding

Organism: Mus musculus
Source: Gene Ontology annotations
Aspect: molecular function
Evidence codes: IBA biological aspect of ancestor; IDA direct assay; IEA electronic annotation; IPI physical interaction; ISO sequence orthology; ISS sequence or structural similarity

Binding to the small ubiquitin-like protein SUMO.

Genes annotated directly (12):
- Cbx4 (chromobox 4): enables, IDA (occurs in fibroblast) PMID:20176810; ISO; IBA; IEA
- Pelp1 (proline, glutamic acid and leucine rich protein 1): enables, IEA; ISO
- Tdg (thymine DNA glycosylase): enables, IPI with UniProtKB:P63165 PMID:15569683; IEA; ISO
- Habp4 (hyaluronic acid binding protein 4): enables, ISS; ISO
- Pml (promyelocytic leukemia): enables, IEA; ISO
- Uspl1 (ubiquitin specific peptidase like 1): enables, IEA; ISS; IBA; ISO
- Zcchc12 (zinc finger, CCHC domain containing 12): enables, IDA PMID:19416967
- Usp25 (ubiquitin specific peptidase 25): enables, IBA; IEA; ISO
- Herc2 (HECT and RLD domain containing E3 ubiquitin protein ligase 2): enables, ISS; IEA; ISO
- Uba2 (ubiquitin-like modifier activating enzyme 2): enables, IEA; ISO
- Serbp1 (serpine1 mRNA binding protein 1): enables, ISS; IEA; ISO
- Tollip (toll interacting protein): enables, ISO; IEA

Further genes annotated to more specific terms (5):
- Casp8ap2 (caspase 8 associated protein 2)
- Rnf111 (ring finger protein 111)
- Rnf4 (ring finger protein 4)
- Simc1 (SUMO-interacting motifs containing 1)
- Sobp (sine oculis binding protein)

Identifier: GO:0032183
Parent terms: is a ubiquitin-like protein binding
Child terms with annotated genes: SUMO polymer binding (5)
